Gene set: CORL105
Species: Homo sapiens
Database: Harmonizome dataset CCLE Cell Line Gene Expression Profiles
Set type: cell line
Association: gene-cell line associations by differential expression of gene across cell lines
Measurement: gene expression by microarray

High expression (131):
HLA-DQB2 MAGEB6 NUDT6 OR51I1 SLC6A14 HYAL1 HLA-DPB1 RBMY2FP ANO2 NPY4R DUSP23 HLA-DOA SMAD2 BBS12 HLA-DRB1 OR51B5 CHST4 AFG2A BTC LOC100131691 CLCF1 HLA-DMA MYO1E PTP4A1 PPP4R3C
SMOX KCNB1 PPBP TDRG1 LOC100130219 SEL1L3 OR51B4 HIF1A LIPA GRB14 RETSAT RPE OR51B2 HLA-DMB AVPI1 ADAMTS9-AS1 ZNF132 ARL14 ZNF846 CD74 PADI2 PCDHA6 SCRN3 GOT1 DMBT1
FSTL5 IL15 ALDH3B1 TMEM184C MMP24 LINC00313 ACADL HEXIM2 SLITRK1 ZIM2 TNFRSF21 ZNF75A PGAP2 GRIK2 NDUFV3 TBL1X MLKL RAB27B CCDC68 TAB3 HLA-DRA PDE6G IVD ZCCHC2 HSD3B7
PLPP4 LATS2 NUBP1 XPA LOC727924 C11orf24 C5orf58 C19orf18 SOCS6 ZNF354C HLA-DRB6 LOC90784 ERLN ANO5 BET1 NR3C1 UROS SUCLG2 RBFA DAPK1 HBE1 DAPK1-IT1 ZNF415 MTARC2 METTL15
RYR2 AKT1S1 LYG2 ASPHD1 HLF LOC441601 MRGPRX3 LOXL4 TMEM213 PLCD3 SMIM2-AS1 PAGE1 MPRIP NAT2 CASQ1 RAB1A ZNF23 EDA HLA-DQB1 BTBD1 PTPRM MCTP2 ALKBH2 CHST15 TFDP3
STN1 PITRM1 TIGAR PCDHGB5 KLK11 ARHGEF26

Low expression (302):
CHGA, GTSF1L, RSPO4, COL9A2, MCHR2, PRR29, STK11, CD7, CSF3R, TLR8, SLC7A5, RALYL, SERP2, PYY2, BHLHE22, ACTL7B, CBLN4, TMEM63C, NAGS, IGDCC3, PRR9, CDCA7, RNF17, MUTYH, GPAM,
SLC7A8, LCK, TSPAN11, P2RY4, LGI3, NRSN1, PMM1, PACRG, POU1F1, LINC01816, CHAT, AVPR2, EFCAB7, USH1G, KLHDC1, LOC100130950, NYAP1, HCN4, CRB1, LOC100631378, POPDC1-AS1, LOC100506851, DRD2, MORC2-AS1, MEDAG,
SLITRK2, KIF1A, ZNF501, NXPE1, RBPMS2, FGF3, SMTNL1, ADPRH, FBXO39, TGS1, LOC284798, MAJIN, CNN1, COL18A1-AS1, RERE, ZSCAN4, ASCL3, PLIN5, SERPING1, FAM53A, LOC401324, TBC1D21, LOC100506585, ADAMTS17, DNMT3L,
PAQR7, VWA3B, VWA1, EIF2B1, CD38, LRRC15, CYP2B6, AGRP, DMRTA2, CRTAC1, SYCE1, CYP2W1, DBIL5P2, PMCHL2, TREML2, RPF1, LOC339568, POLR2A, CCL13, EP400, MARS1, TNFAIP6, SMUG1, GATA5, FXYD6,
NCOR2, HEPH, ZBTB39, SP6, P2RX7, HOXD9, ACTRT2, SLAMF8, MRGPRX2, MAGEA4, LYPD5, PNLDC1, IL36R, CTDSP2, NLRC4, MAB21L3, IGLL1, CYP2U1, BHMT, HOXA2, B3GNT7, RP1L1, SLC8A1, FKBP1B, USP2,
LINC02880, ESR2, MCRS1, GAD2, LRP2, LIMS2, PRKCB, DUSP18, RUNX1T1, TP53AIP1, IGSF21, PRDM16, SRSF10, FMO1, TRIM31, DGCR5, ZAR1, LOC400692, ZNF69, CBFA2T3, CD1C, SDHAF2, TSHR, NOC4L, TCAP,
LLGL1, SF3A3, TEX26-AS1, LFNG, TGM3, KRABD1, LPAR5, LPAR3, ERMN, ATP2A3, TERB2, SFXN5, CNPY1, VSX1, ERCC6L2-AS1, GRM2, HTR2A, LOC286083, ABCC9, FEZF2, RHOH, PRRG3, RANGRF, BEST1, CMTM2,
SERPINA6, IRF4, CALHM1, PRDM12, PRSS30P, KLF17, HIGD1B, FAM181B, ZBTB16, LILRA5, LPL, CXCL17, ANKRD52, UBE2J2, SP5, FRZB, LINC02860, PDPN, TLR7, FKBP10, DBH, TAFA1, CYP2B7P, XKR4, ZNF750,
PSORS1C2, PHTF1, GRIP2, SNU13, KRT73, CHRNB4, ARHGEF25, BSN-DT, GSTP1, YAF2, PUM1, SRSF12, SSUH2, KLHDC8A, SRSF4, KRT17, GADD45G, KMT5A, ADAMTS18, PDLIM3, SLIT1, ABO, GRAP2, TLR8-AS1, GTPBP1,
TBX22, LINC02961, DPH3P1, CLXN, GDNF, GNB4, CABIN1, LINC00479, LCN15, COL1A2, SGSM1, NKX2-2, WDTC1, AVPR1B, TSPYL3, LOC284837, BIRC7, EGFLAM, ADPRS, GRIK1-AS2, KCNH3, TOP2B, UTS2, TRPM1, LILRA4,
MFSD6L, PLPPR1, DEFB121, NEURL4, TMEM165, SPARCL1, COL11A2, LOC100132735, GK2, LPA, CAMK4, DDX23, MMP9, OR2L2, ADAD2, DCP1A, PALM3, TAS1R1, PIK3C2G, CHRNA2, CPO, SMTNL2, ANXA2R, MAGOH, SMCP,
TRNAU1AP, ZNF740, NEK3, DPP10, HDAC5, HYI, C16orf78, UCN2, SNORD8, TRDN, MDK, RNASE3, TIE1, SLCO2B1, CCDC40, CX3CL1, MYO15A, HSD3B1, FIP1L1, HCN2, GRAMD2A, DAZAP2, SBNO1, DLGAP2, TMEM105,
SCARA3, CIROZ
